# trichinosis

Organism: Drosophila melanogaster
Source: Alliance of Genome Resources disease annotations
Evidence codes: IEA electronic annotation

A parasitic helminthiasis infectious disease that involves parasitic infection of animals and humans by Trichinella spiralis, Trichinella nativa or Trichinella britovi. Intestinal invasion causes diarrhea, abdominal pain and vomiting. Larval migration into muscle tissues can cause periorbital and facial edema, conjunctivitis, fever, myalgias, splinter hemorrhages, rashes, and blood eosinophilia. Myocarditis, central nervous system involvement, and pneumonitis can also occur.

Associated genes (1):
- VGlut (Vesicular glutamate transporter): marker via orthology, IEA based on Slc17a8 (Rno)

Identifier: DOID:9784
Synonyms: human trichinelloses; Human Trichinellosis; trichinella spiralis infection; Trichinelliases; Trichinelliasis; Trichinelloses
Parent terms: is a Enoplida Infections
